Organism: Homo sapiens
Source: Enrichr library lncHUB lncRNA Co-Expression
Set type: genes whose expression correlates most with the named gene across public RNA-seq samples
Resource: https://amp.pharm.mssm.edu/lnchub/

Genes (100):
PTCD1, IGSF8, SND1, POM121C, CSAG3, NAA11, PAGE5, CT45A1, SH2D1B, NAIF1, MAGEA6, TP53TG3D, TAF6, FGF23, TP53TG3F, BIN3, ARPC1B, CT45A3, TP53TG3E, ABCF2, MAGEA2B, MAGEC1, DHX37, UCN2, ACOT7,
AGAP3, TP53TG3, BUD23, MAGEC2, SPACA3, COPS6, SEM1, CT45A2, TBC1D7, MAGEB6, SOX10, CT45A7, ABCD1, LRGUK, FARP2, CHCHD6, TRPV2, MAGEA2, TUBA8, AP4M1, ALG3, SLAMF9, VCY, CSAG1, SLC38A8,
NXF2, TP53TG3C, SRM, DMRTB1, ARPC1A, MIA-RAB4B, SEMA4F, NXF2B, KLF14, VCX3A, PLOD3, ATP5MF-PTCD1, VCX, CT45A8, MAGEA11, BCAS3, MAGEB6B, TRAPPC14, TP53TG3B, CDK5, PPT2, CT45A9, BIRC7, FKBP11, ATP5MF,
VCX3B, LBX2, TYR, VCX2, PDAP1, CT55, MAGEA3, CT45A10, MAGEB1, WDR46, MFSD12, PYROXD2, VCY1B, MELTF, UFSP1, MAGEB3, CSAG2, PRAME, MAGEA12, BACE2, MIA, CNBD1, CT45A5, SLC35H1, CT45A6

Set: TMEM132D-AS1
